Organism: Homo sapiens
Source: Harmonizome dataset DrugBank Drug Targets
Set type: drug
Association: protein-drug associations by manual literature curation
Measurement: association by literature curation

Genes (13):
CPE CYP1A2 PCSK2 RB1 IGFBP7 IGF1R PCSK1 SYTL4 CCN3 CTSD LRP2 IDE INSR

Gene list: Insulin Regular
Link: http://www.drugbank.ca/drugs/DB00030
